Transcription factor: KLF12 (KLF transcription factor 12)
Species: Homo sapiens
Database: ChEA3 tissue library, lung
Content: genes co-expressed with the factor in samples of this tissue

Co-expressed genes (300):
ITGA4 CAMK4 KLRC4-KLRK1 ZAP70 STAT4 GPR174 BCL11B KLRG1 CLEC2D STK17B PARP8 CBLB KLRK1 CD8A ANKRD44 PYHIN1 AC013264.1 CD8B PTPRC SCML4 TRAF3IP3 CEP85L FCMR IKZF3 PSTPIP1
SAMD3 GZMM CCL4 CD2 GVINP1 ARHGAP15 SH2D1A CORO1A PTPRCAP PTPN4 TRBC2 RESF1 LCK KLRC4 TRAC SIT1 GIMAP1-GIMAP5 CD3E SEPTIN1 CD3D CD3G GNG2 SKAP1 TBC1D10C THEMIS
GZMH SP4 PTPN22 ATF7IP FCRL3 FCRL6 PPP2R5C HCST GPR171 NKG7 RASA2 CD69 ARRDC5 CXCR4 CYFIP2 ABCD2 ARHGAP9 TRGC2 APOBEC3G CD48 GZMK RASAL3 IKZF1 RAC2 RP11-75L1.2
AOAH LIMD2 PRKACB NLRC3 MAP4K1 HNRNPA1P34 EMB SLAMF7 LIME1 GAB3 IPCEF1 TIGIT PVRIG PTPN7 GIMAP4 TRAT1 TRBC1 CD96 ARAP2 GIMAP7 SP140 ZNF831 OXNAD1 DENND2D LEF1
ITGB7 GZMA APBB1IP ADGRG5 TNFSF8 UBASH3A PTGER2 FAM120B SASH3 PRKCQ ZNF800 PATL2 TRERF1 IFITM1 STK4 PTGDR NLRC5 TOMM20P2 HERPUD2 TPT1P12 ACAP1 DEF6 RCSD1 RAPGEF6 CCR5
TMC8 ARHGAP25 JAKMIP1 CXCR3 NFATC2 C16orf54 TMEM229B FASLG JAK3 CD27 EOMES CD84 PDCD1 LATS1 RP11-217O12.1 EXOC2 SLFN12L ITGAL IL10RA LY9 IL16 SELPLG TRAV17 RASSF1 ITK
AL078584.1 NELL2 RP11-693N9.2 GIMAP1 LEPROTL1 DENND1C CD5 RHOH ZNF292 INPP5D SLA ABI3 SOCS1 TRAF5 ARHGAP30 SYNRG RP11-705C15.2 CTB-133G6.1 CXCR6 CRTAM TAGAP APOBEC3C TRBV7-9 LNPEP TRBV20-1
ARHGEF6 KLRD1 PDCD4 GIMAP2 DOCK10 TRAV12-2 ICAM3 CTD-2017C7.3 IL7R CD200R1 APOBEC3H RP4-583P15.14 P2RY10 SEC24B RORA CDC14A TBX21 FNDC9 CD247 GPR68 LTB CD37 RASGRP1 BTN3A1 SH2D2A
EVI2A MATK RBL2 WNT1 SYT11 FYN IFNG AGAP2 PRF1 ANKRD12 VDAC2P2 TRAV14DV4 TRAV21 KMT2E CTD-2207O23.3 IL32 GIT2 TTC24 TOX PRDM1 SNX20 RP11-1094M14.7 TRAV26-1 CNTRL PDE3B
CTSW FTH1P22 P2RY8 LSP1 PRKCH CRLF3 RP4-742C19.12 PPP2R2B CENPC RGS1 TRAV19 TRAV3 IGHV1OR15-1 RP11-294C11.4 SENP7 APOBEC3D FGD3 TRGV2 ZNF683 RP11-16E23.4 ARHGAP45 TSPYL4 RNF125 GIMAP5 HCLS1
CALHM2 RP11-1094M14.8 KLHL28 PIK3IP1 ARPC2 CYTH4 SIRPG GPR65 AKNA TRBV6-1 SLAMF6 TRBV10-3 CX3CR1 EEF1A1P32 CELF2 FYB1 TRGV4 ARHGEF3 ATXN7 GZMB CTC-432M15.3 BTN3A2 MCOLN2 LAX1 E2F3P1
IL21R TRAV4 BTG1P1 TRBV6-5 MGAT4A ZFYVE28 TRGC1 NCR3 CCL4L2 CST7 MBP DENND1B CD53 CD244 RGS14 KIF4CP GBP5 INPP4B TRAV10 ITM2A STK10 KAT6B IL2RB CLECL1 CDC42SE2
